# Basolateral recycling endosome

Organism: Homo sapiens
Source: Enrichr library Jensen COMPARTMENTS
Set type: proteins located in a subcellular compartment
Resource: http://compartments.jensenlab.org/

Genes (9):
CD79A, DOCK1, EEA1, FCGRT, PACSIN2, PIGA, PIGR, RAB11A, TF
